Organism: Homo sapiens
Source: Enrichr library Rummagene transcription factors
Set type: gene sets mined from supplementary tables of open-access papers
Resource: https://rummagene.com/

Genes (47):
- ADNP (activity dependent neuroprotector homeobox)
- ANP32E (acidic nuclear phosphoprotein 32 family member E)
- CBX3 (chromobox 3)
- CBX5 (chromobox 5)
- CEBPA (CCAAT enhancer binding protein alpha)
- CEBPG (CCAAT enhancer binding protein gamma)
- CFL1 (cofilin 1)
- CHD4 (chromodomain helicase DNA binding protein 4)
- DNAH2 (dynein axonemal heavy chain 2)
- DNAJC8 (DnaJ heat shock protein family (Hsp40) member C8)
- EIF4A3 (eukaryotic translation initiation factor 4A3)
- FLI1 (Fli-1 proto-oncogene, ETS transcription factor)
- GMFG (glia maturation factor gamma)
- GTF2I (general transcription factor IIi)
- HDAC1 (histone deacetylase 1)
- HMGB1 (high mobility group box 1)
- HNRNPA1 (heterogeneous nuclear ribonucleoprotein A1)
- HNRNPA1L2 (heterogeneous nuclear ribonucleoprotein A1 like 2)
- HNRNPA1L3 (heterogeneous nuclear ribonucleoprotein A1 like 3)
- HNRNPDL (heterogeneous nuclear ribonucleoprotein D like)
- HNRNPM (heterogeneous nuclear ribonucleoprotein M)
- IKZF1 (IKAROS family zinc finger 1)
- KHSRP (KH-type splicing regulatory protein)
- NUCKS1 (nuclear casein kinase and cyclin dependent kinase substrate 1)
- PARP1 (poly(ADP-ribose) polymerase 1)
- PDS5B (PDS5 cohesin associated factor B)
- PFN1 (profilin 1)
- POGZ (pogo transposable element derived with ZNF domain)
- POLR2B (RNA polymerase II subunit B)
- PSIP1 (PC4 and SRSF1 interacting protein 1)
- PTMA (prothymosin alpha)
- RBBP4 (RB binding protein 4, chromatin remodeling factor)
- RGS10 (regulator of G protein signaling 10)
- RPA1 (replication protein A1)
- SET (SET nuclear proto-oncogene)
- SETSIP (SET like protein)
- SMARCC1 (SWI/SNF related BAF chromatin remodeling complex subunit C1)
- SMARCE1 (SWI/SNF related BAF chromatin remodeling complex subunit E1)
- SMC1A (structural maintenance of chromosomes 1A)
- SMC3 (structural maintenance of chromosomes 3)
- SRP9 (signal recognition particle 9)
- SUPT16H (SPT16 homolog, facilitates chromatin remodeling subunit)
- THRAP3 (thyroid hormone receptor associated protein 3)
- TOP1 (DNA topoisomerase I)
- TUBA1A (tubulin alpha 1a)
- UBTF (upstream binding transcription factor)
- UHRF1 (ubiquitin like with PHD and ring finger domains 1)

Set: PMC8550965-41375 2021 1235 MOESM2 ESM.xlsx-MUTZ-3 CEBPA-Gene Names CEBPA
Study: PMC8550965
